children
Homo sapiens, Harmonizome dataset GeneRIF Biological Term Annotations

Set type: biological term
Association: gene-biological term associations from literature-supported statements describing functions of genes
Measurement: association by literature curation

Genes (944):
AAAS, ABCA1, ABCA3, ABCB1, ABCB11, ABCB4, ABCC6, ABCC8, ABCG2, ABCG5, ABCG8, ACADVL, ACE, ACKR1, ACTG2, ADA, ADAM33, ADAMTS13, ADAR, ADCY3, ADCY5, ADCYAP1R1, ADH1C, ADIPOQ, ADM,
ADRA2A, ADRB2, ADRB3, ADSL, AGA, AGER, AGT, AGTR2, AHSG, AICDA, AIP, AKT1, AKT2, ALAD, ALB, ALDH2, ALDH7A1, ALK, ALMS1, ALOX5, ALPI, ALPL, ALS2, ANGPT1, ANGPT2,
ANXA2, ANXA5, APC, APC2, APLN, APOA1, APOA5, APOB, APOBEC3F, APOBEC3G, APOBR, APOC3, APOE, APOH, APP, AR, ARG1, ARID5B, ARSB, ARX, AS3MT, ASNS, ASS1, ATF5, ATG16L1,
ATM, ATP1A3, ATP2A2, ATP2B1, ATP4A, ATP6V1B1, ATP7B, ATRX, ATXN2, AUH, AVP, B2M, BAG1, BATF, BCL2, BCL2L11, BCL6, BCR, BDNF, BGLAP, BMI1, BMPR2, BRAF, BRCA1, BRCA2,
BSG, BTD, BTG1, BTNL2, C3, C4A, CA2, CALCA, CALCR, CAMP, CARTPT, CASP14, CASP3, CAT, CBL, CCL11, CCL17, CCL2, CCL22, CCL27, CCL3, CCL5, CCN2, CCNA1, CCND1,
CCNE1, CCR2, CCR3, CCR4, CCR5, CCR7, CD14, CD163, CD19, CD27, CD36, CD4, CD40LG, CD74, CD80, CD86, CDH1, CDKAL1, CDKL5, CDKN1A, CDKN1C, CDKN2A, CDKN2B, CDKN2C, CEBPE,
CETP, CFTR, CGA, CHI3L1, CHIT1, CHL1, CHRNA1, CHRNA3, CHRNA5, CHRNB1, CHRND, CIBAR2, CISH, CKB, CLDN16, CLEC11A, CLN3, CLOCK, CMA1, CNR1, CNR2, CNTNAP2, COL1A1, COL2A1, COL4A1,
COL4A3, COL4A4, COMP, COMT, CP, CPB2, CPOX, CPS1, CPT1A, CR1, CREBBP, CRLF2, CRP, CRYAB, CRYBB1, CSF2, CSK, CSNK1G2, CST3, CTLA4, CTNNB1, CUL5, CX3CR1, CXCL10, CXCL11,
CXCL12, CXCL8, CXCL9, CXCR1, CXCR3, CXCR4, CYBA, CYBB, CYP11A1, CYP17A1, CYP1A1, CYP1A2, CYP1B1, CYP21A2, CYP27B1, CYP2B6, CYP2C19, CYP2C9, CYP2D6, CYP2R1, CYP3A4, CYP3A5, CYP4F3, CYP7B1, CYSLTR1,
CYSLTR2, DBH, DCX, DEFB1, DEFB4A, DEL22Q11.2, DHFR, DKK1, DLG5, DNMT3B, DOCK8, DRD1, DRD2, DRD4, DRD5, DTNBP1, EDN1, EGF, EGLN3, EGR1, EIF2AK3, ELANE, ELOVL5, EN2, ENO1,
ENO2, ENPP1, EPHX1, EPO, EPOR, ERBB2, ESR1, ESR2, ETV6, F2, F3, F5, F8, FAAH, FABP1, FABP2, FABP3, FABP4, FADS1, FADS2, FAS, FASLG, FASN, FBN1, FBXW7,
FCER1A, FCER2, FCGR1A, FCGR2A, FCGR2B, FCGR3A, FCGR3B, FCN1, FCN2, FCRL4, FECH, FGA, FGB, FGF2, FGF21, FGF23, FGF3, FGF5, FGFBP1, FGFR3, FGG, FKBP5, FKRP, FLG, FLT1,
FLT3, FMO3, FMR1, FOLR1, FOXG1, FOXP2, FOXP3, FPGS, FTH1, FTO, FZD4, G6PC2, G6PC3, G6PD, GABRB3, GABRG2, GAD1, GAD2, GAL, GALR1, GALT, GAST, GATA1, GBA1, GC,
GCH1, GCK, GCKR, GDI1, GFAP, GGH, GGT1, GH1, GHR, GHRL, GHSR, GIPR, GJA1, GJB2, GJB6, GLIS3, GNB3, GOT1, GPT, GPX3, GRIN2A, GRIN3A, GRM5, GSTA1, GSTM1,
GSTM2, GSTP1, GSTT1, GUCY2D, GZMA, GZMB, H19, H2AX, HADHA, HAMP, HAVCR1, HBA1, HBA2, HBB, HDAC2, HDAC3, HEXA, HEY2, HGF, HHEX, HLA-A, HLA-B, HLA-C, HLA-DPB1, HLA-DQA1,
HLA-DQB1, HLA-DRB1, HLA-DRB3, HLA-DRB4, HLA-G, HLCS, HMBS, HMGB1, HMOX1, HNF1A, HOXA9, HP, HPGDS, HPRT1, HPSE, HSD11B1, HSD11B2, HSD17B2, HSPD1, HTR2A, HTR3A, HTR4, IBD5, ICAM1, ICOS,
ID2, IDE, IDH1, IDH2, IDO1, IFIH1, IFNG, IFNGR1, IFNGR2, IFNL3, IGES, IGF1, IGF1R, IGF2, IGFALS, IGFBP1, IGFBP2, IGFBP3, IGH, IGL, IKZF1, IL10, IL11, IL12A, IL12B,
IL12RB1, IL13, IL13RA1, IL15, IL17A, IL18, IL18BP, IL1A, IL1B, IL1R1, IL1RN, IL2, IL21, IL22, IL23A, IL23R, IL25, IL2RA, IL31, IL4, IL4R, IL5, IL5RA, IL6, IL6R,
IL7, IL7R, IL9, ILDR1, ILK, INS, INSIG2, INSR, IRAK1, IRAK4, IRF1, IRF5, IRGM, IRS1, IRS2, ISL1, ITGA4, ITGAM, ITGB1, ITGB2, ITK, ITLN1, ITPKC, JAG1, JAK2,
JUP, KCNIP4, KCNJ10, KCNJ11, KCNQ1, KCNQ1OT1, KCNQ2, KDR, KIR2DS4, KIT, KITLG, KL, KLK1, KLK7, KLKB1, KLRC2, KMT2A, KRT18, KRT2, L2HGDH, LAIR1, LAMA2, LAMB2, LAMP2, LAT2,
LBP, LCN2, LCT, LDLR, LEF1, LEP, LEPQTL1, LEPR, LGALS1, LGALS2, LGALS3, LGALS7, LIG4, LIPC, LMNA, LPA, LPL, LRP1, LRP5, LTA, LTA4H, LTBP2, LTBR, LTC4S, LTF,
LY86, LYZ, MAL2, MAOA, MAOB, MAPT, MASP2, MBD1, MBD5, MBL1P, MBL2, MBP, MC2R, MC3R, MC4R, MECOM, MECP2, MEFV, MET, MGMT, MICA, MICB, MIF, MIR146A, MIR196A2,
MIR33B, MKI67, MKRN3, MLANA, MLKL, MLLT10, MMP1, MMP12, MMP2, MMP3, MMP7, MMP8, MMP9, MNDA, MOG, MPC1, MPO, MPV17, MS4A1, MS4A2, MSH2, MSTN, MT-ND1, MT-ND3, MT-ND5,
MT-ND6, MTDH, MTHFR, MTNR1B, MTR, MTRR, MTTP, MUC5AC, MYCN, MYD88, MYH7, MYLK, MYO18B, MYO9B, NACA, NADSYN1, NAGLU, NAIP, NAMPT, NANOG, NAT2, NBN, NCAM1, NCF4, NCOA6,
NDUFS2, NEFH, NEIL1, NELL1, NEUROD1, NEWENTRY, NF1, NF2, NFATC2, NFKB1, NGF, NKX2-1, NLGN4X, NLRP3, NME1, NOD1, NOD2, NOG, NOS1, NOS2, NOS3, NOTCH1, NPHS1, NPHS2, NPM1,
NPPA, NPPB, NPPC, NPSR1, NPY2R, NQO1, NR0B1, NR3C1, NR5A1, NRAS, NRG1, NRP1, NTF3, NTS, NUCB2, OAS1, OCRL, OGG1, OPA1, OPRM1, ORM1, ORMDL3, OSTM1, OXT, OXTR,
P2RX7, P2RY8, PAH, PAOX, PAX6, PCDH1, PCDH19, PCGF2, PCNA, PCSK1, PDE8B, PDGFB, PDGFD, PDGFRA, PDGFRB, PDK1, PDK2, PEX2, PHF11, PICALM, PIK3CA, PIK3CB, PKD1, PKLR, PKM,
PLAU, PLAUR, PLCE1, PLN, PLS3, PMS2, PNPLA3, POLG, PON1, PON2, POU5F1, PPARG, PPARGC1A, PPIA, PPT1, PRF1, PRKCZ, PRL, PROC, PRODH, PROZ, PRSS1, PSMD14, PTEN, PTGDR,
PTGDR2, PTGDS, PTGS2, PTH, PTH1R, PTPN1, PTPN11, PTPN2, PTPN22, PTPRC, PTPRN, PTX3, PYY, RAC1, RAD51, RAG1, RAPSN, RARRES2, RASSF7, RB1, RBP4, RDH5, REG1B, RELN, RET,
RETN, RFC1, RIGI, RIOX2, RIT1, RNASE2, RNASE3, RPE65, RPGRIP1, RUBCN, RUNX1, RUNX1T1, RYR1, S100A12, S100A8, S100A9, S100B, SAA1, SAA@, SALL1, SBDS, SCARB1, SCGB1A1, SCGN, SCN1A,
SCN1B, SCN2A, SCN5A, SCN9A, SDCCAG8, SELL, SELP, SEPTIN9, SERPINA1, SERPINA12, SERPINA3, SERPINA6, SERPINC1, SERPINE1, SFRP5, SFTPA1, SFTPB, SFTPC, SFTPD, SGCE, SGCG, SH2B1, SH2D1A, SHBG, SHH,
SHOX, SLC11A1, SLC15A2, SLC18A2, SLC19A1, SLC22A5, SLC25A13, SLC26A4, SLC26A9, SLC28A3, SLC29A3, SLC2A1, SLC2A3, SLC30A8, SLC34A3, SLC37A4, SLC39A1, SLC39A2, SLC39A8, SLC3A1, SLC46A1, SLC4A1, SLC5A2, SLC6A2, SLC6A3,
SLC6A4, SLC7A9, SLC9A1, SLCO1B1, SLN, SMAD3, SMAD7, SMARCB1, SMN1, SNAP25, SOCS2, SOCS3, SOD1, SOD2, SOD3, SORBS1, SOS2, SOST, SPINK1, SPINK5, SPP1, SPRR2B, SRD5A2, SREBF1, SST,
STAT1, STAT3, STAT5B, STAT6, STIL, STK11, STK33, STK39, STX11, SUFU, SUMO4, SURF1, TAC1, TAP1, TAP2, TAS2R38, TBX21, TCF7L2, TERC, TERT, TFE3, TFF2, TFF3, TFPI, TFR2,
TFRC, TG, TGFB1, TGFB2, TGFB3, TGFBR2, TGM2, THBD, THPO, TIMP1, TIMP2, TIMP3, TIMP4, TIPE2, TJP1, TLR1, TLR10, TLR2, TLR3, TLR4, TLR7, TLR9, TLX1, TLX3, TMEM18,
TMPRSS6, TNF, TNFRSF11B, TNFRSF13B, TNFRSF18, TNFRSF1A, TNFRSF1B, TNFRSF4, TNFSF10, TNFSF11, TNFSF13B, TNNI3, TNNT2, TOLLIP, TP53, TPD52L1, TPD52L2, TPH1, TPH2, TPMT, TPO, TPSAB1, TREM1, TRIM21, TRPC6,
TRPM6, TRPS1, TRPV1, TSHR, TSLP, TTR, TUBA1A, TYMP, TYMS, UBASH3A, UBR1, UCP2, UCP3, UFD1, UGT1A1, UGT1A6, UGT1A9, UMOD, UNC13D, UNC93B1, UTS2, VCAM1, VDR, VEGFA, VEGFC,
VIP, VKORC1, VNN1, VPS13C, VRK1, VWF, WASF1, WFS1, WNT5A, WNT8B, WT1, XDH, XIAP, XRCC3, XYLT1, XYLT2, ZDHHC8, ZFX, ZNF432
